corpuscles of Stannius
Danio rerio, FishEnrichr library Phenotype GeneRIF

Set type: genes linked to the term through PubMed papers that mention both

Genes (10):
casr, fgf23, fhl1b, id2a, mst1, sim1a, stc1, stc1l, tbx2a, tbx2b
